serine-type endopeptidase inhibitor activity
Dictyostelium discoideum, Gene Ontology annotations

Binds to and stops, prevents or reduces the activity of a serine-type endopeptidase.

Identifier: GO:0004867
Parent terms: is a endopeptidase inhibitor activity
Aspect: molecular function
Evidence codes: IEA electronic annotation

Genes annotated directly (2):
- DDB_G0284479 (hypothetical protein): enables, IEA
- DDB_G0284549 (rare lipoprotein A domain-containing protein): enables, IEA
